GO term: pre-miRNA binding
Species: Mus musculus
Database: Gene Ontology annotations
Description: Binding to a precursor microRNA (pre-miRNA) transcript, a stem-loop-containing precursor of microRNA.
Identifier: GO:0070883
Synonyms: pre-microRNA binding; precursor microRNA binding
Parent terms: is a RNA binding
Aspect: molecular function
Evidence codes: IEA electronic annotation; ISO sequence orthology; ISS sequence or structural similarity

Genes annotated directly (11):
- Bcdin3d (BCDIN3 domain containing): enables, IEA; ISO
- Tarbp2 (TARBP2, RISC loading complex RNA binding subunit): contributes to, IEA; ISO | enables, IEA; ISO
- Trub1 (TruB pseudouridine (psi) synthase family member 1): enables, ISS; IEA; ISO
- 1700009N14Rik (RIKEN cDNA 1700009N14 gene): contributes to, ISO
- Prkra (protein kinase, interferon inducible double stranded RNA dependent activator): enables, IEA; ISO
- Dhx36 (DEAH-box helicase 36): enables, ISS; ISO; IEA
- Xpo5 (exportin 5): contributes to, ISO | enables, IEA; ISO
- Lin28a (lin-28 homolog A): enables, IEA; ISO
- Ran (RAN, member RAS oncogene family): contributes to, IEA; ISO
- Dicer1 (dicer 1, ribonuclease type III): contributes to, ISO | enables, ISO
- Rasl2-9 (RAS-like, family 2, locus 9): contributes to, ISO
